Disease: coronary artery vasospasm
Species: Rattus norvegicus
Database: Rat Genome Database disease ontology annotations
Description: Spasm of the large- or medium-sized coronary arteries.
Identifier: DOID:11840
Synonyms: coronary artery spasm; Coronary Artery Vasospasms; Coronary Vasospasm
Parent terms: is a coronary artery disease
Child terms with annotated genes: Prinzmetal angina (2); Hypertension Resistant to Conventional Therapy (2)
Evidence codes: ISO sequence orthology

Genes annotated directly (3):
- Arhgap9 (Rho GTPase activating protein 9): ISO from CTD PMID:19911011
- Nos3 (nitric oxide synthase 3): ISO from ClinVar; ISO from CTD PMID:10359729
- Pon1 (paraoxonase 1): ISO from CTD PMID:11810302

Further genes annotated to more specific terms (4):
Ptprd, Kcnj8, Icam1, Gstm1
